Pathway: methylglyoxal degradation VI
Species: Homo sapiens
Database: HumanCyc, ConsensusPathDB

Genes (1):
LDHD
